Organism: Xenopus laevis
Source: Alliance of Genome Resources disease annotations
Evidence codes: IEA electronic annotation

Associated genes (2):
- erbb3.S (erb-b2 receptor tyrosine kinase 3 S homeolog): implicated via orthology, IEA based on ERBB3 (Hsa)
- erbb3.L (erb-b2 receptor tyrosine kinase 3 L homeolog): implicated via orthology, IEA based on ERBB3 (Hsa)

Disease: neuronal intestinal dysplasia type A
An intestinal pseudo-obstruction that is characterized by congenital hypoplasia or aplasia of the sympathetic innervation of the intestine.
Identifier: DOID:0080679
Synonyms: NID A
Parent terms: is a intestinal pseudo-obstruction; is a Familial Visceral Neuropathy
